Organism: Macaca mulatta
Source: Gene Ontology annotations
Aspect: molecular function
Evidence codes: IEA electronic annotation

Genes annotated directly: enables, IEA (10):
ACE, AMY2B, LCN1, LOC114669773, LOC713027, NLGN4X, NPR3, NQO2, TDG, WNK4

GO term: chloride ion binding
Binding to a chloride ion (Cl-).
Identifier: GO:0031404
Synonyms: chloride binding; Cl- ion binding
Parent terms: is a anion binding
